GOBP_INTERLEUKIN_11_MEDIATED_SIGNALING_PATHWAY
Mus musculus, MSigDB 2026.2.Mm, GO biological process

interleukin-11-mediated signaling pathway

Exact source: GO:0038154

Members (8):
- Cntfr (ciliary neurotrophic factor receptor)
- Il11 (interleukin 11)
- Il11ra1 (interleukin 11 receptor subunit alpha 1)
- Il11ra2 (interleukin 11 receptor subunit alpha 2)
- Il6ra (interleukin 6 receptor, alpha)
- Il6st (interleukin 6 signal transducer)
- Jak1 (Janus kinase 1)
- Stat3 (signal transducer and activator of transcription 3)
